Organism: Homo sapiens
Source: miEAA, miRPathDB GO Biological process mature

microRNAs (2):
- hsa-miR-301b-3p
- hsa-miR-203a-3p

microRNA set: positive regulation of fibroblast apoptotic process
